Set: BL3987 (USP14)
Species: Homo sapiens
Database: Harmonizome dataset NURSA Protein Complexes
Set type: protein complex
Association: protein-protein complex associations by identification of protein in complex recovered using IP-MS
Measurement: protein complex by immuno-precipitation followed by mass spectrometry

Genes (55):
HSP90AA1, HSP90AB1, SHROOM3, NUCLEOLIN, MDC1, GTF2I, PSMC1, CIZ1, HOOK3, PARP1, CBR1, PSMD5, TOP2A, EEF1D, NPM1, TPR, HSPA8, TUBB, LMNA, DCD, TCOF1, DDX5, PSMD2, HSPA5, HSCB,
UBQLN1, ACTB, FABP5, TUBA1C, NOLC1, HSPB1, RPLP2, PSMC2, DDX39A, DDB1, PCMT1, RPL7, LRP1, AIP, NFYA, UNC45A, USP14, HSPA1A, RBBP4, ETAA1, ANXA5, FLNA, EEF1A1, EEF1G, HSPA1L,
PSMD1, CALML5, CLCF1, ASAP2, UBC
